# DG(20:1n9/0:0/20:1n9)

Organism: Homo sapiens
Source: Harmonizome dataset HMDB Metabolites of Enzymes
Set type: metabolite
Association: protein-metabolite associations by manual literature curation
Measurement: association by literature curation

Genes (108):
AGK AKAP13 ARAF ARHGAP29 ARHGAP45 ARHGEF2 ARHGEF28 AWAT1 AWAT2 BRAF CDC42BPA CDC42BPB CDC42BPG CDIPT CDS1 CDS2 CEL CHPT1 CIT DAGLA DAGLB DEF8 DGAT1 DGAT2 DGAT2L6
DGKA DGKB DGKD DGKE DGKG DGKH DGKI DGKK DGKQ GAL3ST1 GMIP KSR1 KSR2 LIPC LIPE LIPF LIPG LPL MOGAT1 MOGAT2 MOGAT3 MYO9B PCYT1A PGS1 PITPNM1
PLCB1 PLCB2 PLCB3 PLCB4 PLCD1 PLCD3 PLCD4 PLCE1 PLCG1 PLCG2 PLCH1 PLCH2 PLCZ1 PLEKHM1 PLEKHM3 PLPP1 PLPP2 PLPP3 PNLIP PNLIPRP1 PNLIPRP2 PNLIPRP3 PNPLA2 PNPLA3 PNPLA4
PRKCA PRKCB PRKCD PRKCE PRKCG PRKCH PRKCI PRKCQ PRKCZ PRKD1 PRKD2 PRKD3 RAF1 RAPGEF2 RASGRP1 RASGRP2 RASGRP4 RASSF1 ROCK1 ROCK2 SGMS1 SGMS2 SLC27A1 STAC3 TNS2
TRPC3 TRPC6 TRPC7 UNC13A UNC13B UNC13C VAV2 VAV3

Link: http://www.hmdb.ca/metabolites/HMDB56216
